Gene list: ATPase activity (GO:0016887)
Species: Saccharomyces cerevisiae
Database: YeastEnrichr library GO Molecular Function 2018
Set type: genes annotated to a Gene Ontology molecular function

Genes (111):
AFG1, AFG2, AFG3, ARB1, ARP2, ATP1, ATP14, ATP15, ATP16, ATP17, ATP2, ATP3, BUD32, CAF16, CDC48, CDC6, CFD1, CIK1, CIN8, COQ8, DBP8, DDR48, DYN1, DYN2, ECM10,
ECM3, ELP4, ELP6, FAP7, GCN20, GET3, HEF3, HSC82, HSP104, HSP150, HSP60, HSP78, HSP82, IKI1, INO80, IOC2, IOC3, IOC4, IRC5, ISW1, KAR2, KAR3, KIP1, KIP2, KIP3,
LHS1, MCM3, MCX1, MDL1, MLH1, MLH2, MLH3, MOT1, MSH2, MSH6, MSP1, NAM7, NBP35, NEW1, NPA3, OLA1, OLI1, ORC1, PAC11, PCH2, PEX1, PEX6, PMS1, POF1, RAD50,
REA1, RFC3, RIX7, RLI1, RPT1, RPT2, RPT3, RPT4, RPT5, RPT6, SAP1, SEC18, SMC1, SMC2, SMC3, SMC4, SMC5, SMY1, SSA1, SSA2, SSA3, SSA4, SSB1, SSB2, SSC1,
SSQ1, SSZ1, SWR1, VPS4, YEF3, YFH7, YGR210C, YLF2, YTA12, YTA6, YTA7
